Organism: Homo sapiens
Source: Harmonizome dataset GeneRIF Biological Term Annotations
Set type: biological term
Association: gene-biological term associations from literature-supported statements describing functions of genes
Measurement: association by literature curation

Genes (131):
- ERG (ETS transcription factor ERG)
- AR (androgen receptor)
- FOXO1 (forkhead box O1)
- ING4 (inhibitor of growth family member 4)
- MARVELD1 (MARVEL domain containing 1)
- STAT3 (signal transducer and activator of transcription 3)
- BIRC5 (baculoviral IAP repeat containing 5)
- TOP2A (DNA topoisomerase II alpha)
- PTEN (phosphatase and tensin homolog)
- MFN2 (mitofusin 2)
- MIR143 (microRNA 143)
- MAPK10 (mitogen-activated protein kinase 10)
- SFN (stratifin)
- AKT1 (AKT serine/threonine kinase 1)
- TOP2B (DNA topoisomerase II beta)
- BSG (basigin (Ok blood group))
- MIR29B1 (microRNA 29b-1)
- FBXW7 (F-box and WD repeat domain containing 7)
- CUL9 (cullin 9)
- MIR34A (microRNA 34a)
- TLN1 (talin 1)
- IGFBP7 (insulin like growth factor binding protein 7)
- RIOK2 (RIO kinase 2)
- MIR30A (microRNA 30a)
- PRDX1 (peroxiredoxin 1)
- CIP2A (cellular inhibitor of PP2A)
- MIR650 (microRNA 650)
- KRAS (KRas proto-oncogene, GTPase)
- NRP1 (neuropilin 1)
- HIF1A (hypoxia inducible factor 1 subunit alpha)
- ERBB2 (erb-b2 receptor tyrosine kinase 2)
- PDGFB (platelet derived growth factor subunit B)
- YWHAZ (tyrosine 3-monooxygenase/tryptophan 5-monooxygenase activation protein zeta)
- MIR221 (microRNA 221)
- TP53 (tumor protein p53)
- SRI (sorcin)
- REV1 (REV1 DNA directed polymerase)
- PLK2 (polo like kinase 2)
- ATAD3A (ATPase family AAA domain containing 3A)
- MIR21 (microRNA 21)
- BID (BH3 interacting domain death agonist)
- TP63 (tumor protein p63)
- BRCA1 (BRCA1 DNA repair associated)
- BIRC6 (baculoviral IAP repeat containing 6)
- MTOR (mechanistic target of rapamycin kinase)
- CHFR (checkpoint with forkhead and ring finger domains)
- RAD51 (RAD51 recombinase)
- FAS (Fas cell surface death receptor)
- MET (MET proto-oncogene, receptor tyrosine kinase)
- MYCN (MYCN proto-oncogene, bHLH transcription factor)
- SPHK2 (sphingosine kinase 2)
- CDA (cytidine deaminase)
- CSNK2A1 (casein kinase 2 alpha 1)
- KIF14 (kinesin family member 14)
- ATG9A (autophagy related 9A)
- CXCL8 (C-X-C motif chemokine ligand 8)
- HSPB1 (heat shock protein family B (small) member 1)
- MIR205 (microRNA 205)
- FASN (fatty acid synthase)
- HSPA5 (heat shock protein family A (Hsp70) member 5)
- CTNNB1 (catenin beta 1)
- RFC4 (replication factor C subunit 4)
- HSPB2 (heat shock protein family B (small) member 2)
- DEPTOR (DEP domain containing MTOR interacting protein)
- ABCB1 (ATP binding cassette subfamily B member 1)
- L1CAM (L1 cell adhesion molecule)
- PIK3CA (phosphatidylinositol-4,5-bisphosphate 3-kinase catalytic subunit alpha)
- RB1 (RB transcriptional corepressor 1)
- CCND1 (cyclin D1)
- TP73 (tumor protein p73)
- PROM1 (prominin 1)
- ERCC1 (ERCC excision repair 1, endonuclease non-catalytic subunit)
- BNIP3 (BCL2 interacting protein 3)
- CCDC88A (coiled-coil and HOOK domain protein 88A)
- CD24 (CD24 molecule)
- CDH1 (cadherin 1)
- PTGS2 (prostaglandin-endoperoxide synthase 2)
- WNT5A (Wnt family member 5A)
- PDCD5 (programmed cell death 5)
- MAPK3 (mitogen-activated protein kinase 3)
- IGF1R (insulin like growth factor 1 receptor)
- RRM1 (ribonucleotide reductase catalytic subunit M1)
- CXCL12 (C-X-C motif chemokine ligand 12)
- IL24 (interleukin 24)
- CASP8 (caspase 8)
- LIMK1 (LIM domain kinase 1)
- PARP1 (poly(ADP-ribose) polymerase 1)
- SOD2 (superoxide dismutase 2)
- MGMT (O-6-methylguanine-DNA methyltransferase)
- RRM2 (ribonucleotide reductase regulatory subunit M2)
- EIF4E (eukaryotic translation initiation factor 4E)
- MIR96 (microRNA 96)
- ERCC2 (ERCC excision repair 2, TFIIH core complex helicase subunit)
- CTNNA1 (catenin alpha 1)
- IL6 (interleukin 6)
- REG1A (regenerating family member 1 alpha)
- BRMS1 (BRMS1 transcriptional repressor and anoikis regulator)
- HSP90AA1 (heat shock protein 90 alpha family class A member 1)
- CA9 (carbonic anhydrase 9)
- FASLG (Fas ligand)
- FOXO3 (forkhead box O3)
- RELA (RELA proto-oncogene, NF-kB subunit)
- CDKN2A (cyclin dependent kinase inhibitor 2A)
- NEUROD1 (neuronal differentiation 1)
- E2F1 (E2F transcription factor 1)
- EGFR (epidermal growth factor receptor)
- BCL2 (BCL2 apoptosis regulator)
- SPHK1 (sphingosine kinase 1)
- MIR191 (microRNA 191)
- IDH2 (isocitrate dehydrogenase (NADP(+)) 2)
- TMPRSS2 (transmembrane serine protease 2)
- TUBB3 (tubulin beta 3 class III)
- PDCD4 (programmed cell death 4)
- MIR155 (microRNA 155)
- MIR148B (microRNA 148b)
- FGF2 (fibroblast growth factor 2)
- GSTP1 (glutathione S-transferase pi 1)
- CPE (carboxypeptidase E)
- BHLHE40 (basic helix-loop-helix family member e40)
- XIAP (X-linked inhibitor of apoptosis)
- IDH1 (isocitrate dehydrogenase (NADP(+)) 1)
- BAD (BCL2 associated agonist of cell death)
- ECRG4 (ECRG4 augurin precursor)
- TNFSF10 (TNF superfamily member 10)
- PARVA (parvin alpha)
- PRKAA1 (protein kinase AMP-activated catalytic subunit alpha 1)
- CDKN1A (cyclin dependent kinase inhibitor 1A)
- ARHGDIA (Rho GDP dissociation inhibitor alpha)
- CCL2 (C-C motif chemokine ligand 2)
- XRCC1 (X-ray repair cross complementing 1)
- LATS2 (large tumor suppressor kinase 2)

Set: chemosensitivity
